Organism: Homo sapiens
Source: Rat Genome Database disease ontology annotations
Evidence codes: IAGP association of genotype and phenotype

Genes annotated directly (1):
- ATRX (ATRX chromatin remodeler): IAGP from ClinVar PMID:35101336

Further genes annotated to more specific terms (2):
ALK, PHOX2B

Disease: ganglioneuroblastoma
A moderately malignant neoplasm composed of primitive neuroectodermal cells dispersed in myxomatous or fibrous stroma intermixed with mature ganglion cells. It may undergo transformation into a neuroblastoma. It arises from the sympathetic trunk or less frequently from the adrenal medulla, cerebral cortex, and other locations. Cervical ganglioneuroblastomas may be associated with HORNER SYNDROME and the tumor may occasionally secrete vasoactive intestinal peptide, resulting in chronic diarrhea.
Identifier: DOID:4163
Synonyms: ganglioneuroblastomas
Parent terms: is a neuroblastoma
Child terms with annotated genes: nodular ganglioneuroblastoma (1); Hirschsprung Disease Ganglioneuroblastoma (1)
